microRNA: rno-miR-206-3p
Species: Rattus norvegicus
Database: miRDB v6.0
Method: targets predicted by MirTarget, scored from 50 to 100; a score above 80 is most likely real

Predicted targets, score 80 to 90 (85):
Scaf11 Stk39 Slc38a3 Matr3 Trappc3 Qsox2 Akap11 Rit2 Sox17 Mex3c Cmpk2 Zbtb4 Map4k3 Hace1 Cap1 Nedd9 Olfml2a Miga2 Nmbr Tmx1 Anxa2 Gch1 Serp1 Tmsb4x Ralgapb
Ddx5 Lasp1 Nxt2 Mecom Tmem243 Sfrp1 Azin1 Zfp40 Osbpl7 Ube4a Kank4 Ppp4r2 Myo1e Lrrc8e Tkt Mtx1 Usp33 Pik3c2a Slc4a1 Gclc Sec61a1 Sec22b Pdik1l Phax Tnpo2
Atp6v1a Kat6a Cndp1 Pdcd10 Shprh Dph6 Josd1 Sec63 Hsp90b1 Yipf4 Zfp36l2 Ywhaq Chsy1 Cited2 Mylk Kctd13 Ifit2 Smokl3 Bsn Tmem230 Ndrg3 Mal2 Ube2h Arcn1 Eif1ax
Bdnf Cd200 Psg29 Pip4p1 Gnpda2 Gkn2 Mgat4a Iqcb1 Cnn3 Fn1

Predicted targets, score 90 to 100 (64):
- Slc39a10 (solute carrier family 39 member 10)
- Sulf1 (sulfatase 1)
- Fbxo33 (F-box protein 33)
- Mon2 (MON2 regulator of endosome-to-Golgi trafficking)
- Frs2 (fibroblast growth factor receptor substrate 2)
- Ppib (peptidylprolyl isomerase B)
- Fnip2 (folliculin interacting protein 2)
- Cebpz (CCAAT/enhancer binding protein zeta)
- Ankrd29 (ankyrin repeat domain 29)
- Snx2 (sorting nexin 2)
- Nexmif (neurite extension and migration factor)
- Fam91a1 (family with sequence similarity 91, member A1)
- Ip6k2 (inositol hexakisphosphate kinase 2)
- Srsf1 (serine and arginine rich splicing factor 1)
- Slc44a1 (solute carrier family 44 member 1)
- Helz2 (helicase with zinc finger 2)
- Gja1 (gap junction protein, alpha 1)
- Tra2b (transformer 2 beta)
- Smim14 (small integral membrane protein 14)
- Elf1 (E74 like ETS transcription factor 1)
- Tppp (tubulin polymerization promoting protein)
- Zfp280d (zinc finger protein 280D)
- Pax3 (paired box 3)
- Ss18 (SS18 subunit of BAF chromatin remodeling complex)
- Ajuba (ajuba LIM protein)
- Spcs2 (signal peptidase complex subunit 2)
- Higd1a (HIG1 hypoxia inducible domain family, member 1A)
- Heatr5b (HEAT repeat containing 5B)
- Nfatc3 (nuclear factor of activated T-cells 3)
- Edn1 (endothelin 1)
- Crem (cAMP responsive element modulator)
- Twf1 (twinfilin actin-binding protein 1)
- Tspan4 (tetraspanin 4)
- Adpgk (ADP-dependent glucokinase)
- Wdr48 (WD repeat domain 48)
- Ets1 (ETS proto-oncogene 1, transcription factor)
- Map1a (microtubule-associated protein 1A)
- Cdk14 (cyclin-dependent kinase 14)
- Rnf145 (ring finger protein 145)
- Lrch1 (leucine rich repeats and calponin homology domain containing 1)
- Glcci1 (glucocorticoid induced 1)
- Plppr4 (phospholipid phosphatase related 4)
- Hnrnpu (heterogeneous nuclear ribonucleoprotein U)
- Bltp3b (bridge-like lipid transfer protein family member 3B)
- Trim2 (tripartite motif-containing 2)
- Hacd3 (3-hydroxyacyl-CoA dehydratase 3)
- Ywhaz (tyrosine 3-monooxygenase/tryptophan 5-monooxygenase activation protein, zeta)
- Hmcn1 (hemicentin 1)
- Upf3a (UPF3A, regulator of nonsense mediated mRNA decay)
- Clcn3 (Cl-/H+ antiporter 3)
- Mmd (monocyte to macrophage differentiation-associated)
- Eva1a (eva-1 homolog A, regulator of programmed cell death)
- Nucleolin (nucleolin multifunctional protein)
- Cdc14a (cell division cycle 14A)
- Tpm3 (tropomyosin 3)
- Mmd2 (monocyte to macrophage differentiation-associated 2)
- Eif4e (eukaryotic translation initiation factor 4E)
- Sri (sorcin)
- Cttnbp2nl (CTTNBP2 N-terminal like)
- Slc25a25 (solute carrier family 25 member 25)
- Kdsr (3-ketodihydrosphingosine reductase)
- Tmem178a (transmembrane protein 178A)
- Hspd1 (heat shock protein family D (Hsp60) member 1)
- Xpo6 (exportin 6)

Transcript models since retired from RefSeq, score 80 or more (1):
- NM_001106467
